phosphatidic acid binding
Candida albicans SC5314, Gene Ontology annotations

Binding to phosphatidic acid, any of a class of glycerol phosphate in which both the remaining hydroxyl groups of the glycerol moiety are esterified with fatty acids.

Identifier: GO:0070300
Synonyms: phosphatidate binding
Parent terms: is a phospholipid binding; is a anion binding
Aspect: molecular function
Evidence codes: IEA electronic annotation

Genes annotated directly (1):
- PTH1 (putative phosphatidate cytidylyltransferase): enables, IEA
